# Tortuous cerebral arteries

Organism: Homo sapiens
Source: Human Phenotype Ontology gene annotations

Excessive bending, twisting, and winding of a cerebral artery.

Genes with this phenotype in their diseases (6):
- ALDH18A1 (aldehyde dehydrogenase 18 family member A1): cutis laxa, autosomal dominant 3 (OMIM:616603, 4/8)
- APP (amyloid beta precursor protein): cerebral amyloid angiopathy, APP-related (OMIM:605714)
- COL5A1 (collagen type V alpha 1 chain): Multifocal Fibromuscular Dysplasia (OMIM:619329, 3/4)
- IPO8 (importin 8): VISS syndrome (OMIM:619472, 1/9)
- RNU4-2 (RNA, U4 small nuclear 2): neurodevelopmental disorder with hypotonia, brain anomalies, distinctive facies, and absent language (OMIM:620851, 2/10)
- SMAD3 (SMAD family member 3): aneurysm-osteoarthritis syndrome (OMIM:613795, 8/16)

Identifier: HP:0004938
Synonyms: Twisted cerebral arteries
Parent terms: is a Arterial tortuosity; is a Abnormal cerebral artery morphology
